# ether hydrolase activity

Organism: Gallus gallus
Source: Gene Ontology annotations
Aspect: molecular function
Evidence codes: IEA electronic annotation

Catalysis of the hydrolysis of an ether bond, -O-.

Genes annotated directly (2):
- EPHX1 (epoxide hydrolase 1): enables, IEA
- EPHX1L (epoxide hydrolase 1 like): enables, IEA

Further genes annotated to more specific terms (6):
EPHX2, DHCR7, TMEM86A, LTA4H, EPHX3, LOC107049411

Identifier: GO:0016803
Parent terms: is a hydrolase activity, acting on ether bonds
Child terms with annotated genes: epoxide hydrolase activity (6); leukotriene-A4 hydrolase activity (1); cholesterol-5,6-oxide hydrolase activity (1); alkenylglycerophosphocholine hydrolase activity (1)
